ZNF710 (Homo sapiens): relations recorded in MSigDB transcription factor motif sets

ZNF710 has its expression controlled by CUX1; LEF1; LMO2; MAF; MAZ; MYOD1; NF1; NFE2L1; PAX4; PAX5; REPIN1; RFX1; SMAD4; SOX9; SP1; TAL1; TCF3; TCF4; TFAP4; TFCP2; VDR; ZEB1.